GOBP_AMPA_SELECTIVE_GLUTAMATE_RECEPTOR_SIGNALING_PATHWAY
Mus musculus, MSigDB 2026.2.Mm, GO biological process

AMPA selective glutamate receptor signaling pathway

Exact source: GO:0098990

Members (6):
Shank1, Plp1, Adrb2, Nlgn1, Mef2c, Nrxn1
